# NAD+-protein mono-ADP-ribosyltransferase activity

Organism: Sus scrofa
Source: Gene Ontology annotations
Aspect: molecular function
Evidence codes: IBA biological aspect of ancestor; IEA electronic annotation

Catalysis of the reaction: amino acyl-[protein] + NAD+ = H+ + (ADP-D-ribosyl)-amino acyl-[protein] + nicotinamide.

Genes annotated directly (2):
- PARP12 (poly(ADP-ribose) polymerase family member 12): enables, IBA; IEA
- TIPARP (TCDD inducible poly(ADP-ribose) polymerase): enables, IBA; IEA

Genes annotated directly: enables, IEA (9):
TNKS, PARP8, PARP16, PARP3, PARP1, PARP2, SIRT6, PARP14, TNKS2

Further genes annotated to more specific terms (7):
- ARF4 (ADP ribosylation factor 4)
- ART1 (ADP-ribosyltransferase 1)
- ART3 (ADP-ribosyltransferase 3 (inactive))
- ART4 (ADP-ribosyltransferase 4)
- ART5 (ADP-ribosyltransferase 5)
- PARP9 (poly(ADP-ribose) polymerase family member 9)
- PKM (pyruvate kinase M1/2)

Identifier: GO:1990404
Synonyms: protein ADP-ribosylase activity; protein mono-ADP-ribosyltransferase activity
Parent terms: is a pentosyltransferase activity; is a catalytic activity, acting on a protein
Child terms with annotated genes: NAD+-protein-arginine ADP-ribosyltransferase activity (5); NAD+-protein-C-terminal glycine ADP-ribosyltransferase activity (1); NAD+-protein-cysteine ADP-ribosyltransferase activity (2); NAD+-protein-lysine ADP-ribosyltransferase activity (2); NAD+-protein-serine ADP-ribosyltransferase activity (2); NAD+-protein-aspartate ADP-ribosyltransferase activity (5); NAD+-protein-glutamate ADP-ribosyltransferase activity (4); NAD+-protein-tyrosine ADP-ribosyltransferase activity (1); NAD+-protein-histidine ADP-ribosyltransferase activity (1)
